bicellular tight junction
Canis lupus familiaris, Gene Ontology annotations

An occluding cell-cell junction that is composed of a branching network of sealing strands that completely encircles the apical end of each cell in an epithelial sheet; the outer leaflets of the two interacting plasma membranes are seen to be tightly apposed where sealing strands are present. Each sealing strand is composed of a long row of transmembrane adhesion proteins embedded in each of the two interacting plasma membranes.

Identifier: GO:0005923
Synonyms: zonula occludens
Parent terms: is a tight junction; part of apical junction complex
Aspect: cellular component
Evidence codes: IBA biological aspect of ancestor; IDA direct assay; IEA electronic annotation; ISS sequence or structural similarity

Genes annotated directly (12):
- ANK3 (ankyrin 3): colocalizes with, IEA
- CLDN2 (claudin 2): is active in, IBA | located in, IEA; ISS
- CLDN3 (claudin 3): is active in, IBA | located in, IEA; ISS (part of bile canaliculus; part of liver)
- CLDN4 (claudin 4): located in, IEA | is active in, IBA
- JAM3 (junctional adhesion molecule 3): colocalizes with, IEA | located in, IEA
- OCLN (occludin): is active in, IBA | located in, IDA PMID:9647647; IEA
- PATJ (PATJ crumbs cell polarity complex component): located in, IEA | is active in, IBA
- POPDC2 (popeye domain cAMP effector 2): is active in, IBA
- POPDC3 (popeye domain cAMP effector 3): is active in, IBA
- RAB13 (RAB13, member RAS oncogene family): located in, ISS; IEA
- TACSTD2 (tumor associated calcium signal transducer 2): is active in, IBA
- TJP1 (tight junction protein 1): located in, IDA PMID:16427635; IDA PMID:8636221; IEA | is active in, IBA

Genes annotated directly: located in, IEA (56):
AMOTL1 APC ARHGAP17 ARHGEF2 ASH1L C1QTNF5 CCDC85C CLDN12 CLDN8 CLMP CRB3 CTNNB1 CYTH3 DLG1 DSG3 ECT2 EPCAM ESAM F11R FRMD4A FZD5 ILDR1 ILDR2 JAM2 JAML
LIN7A LIN7B LIN7C LSR MAGI1 MAGI2 MAGI3 MARVELD2 MPP7 NPHP1 PALS1 PARD3 PARD3B PARD6A PARD6B PARD6G PDCD6IP PRKCZ RAP2B RAP2C RPGRIP1L SH3BP1 SYMPK TBCD TRAF4
UBN1 VAPA VASP WNK4 WWTR1 YAP1

Genes annotated directly: is active in, IBA | located in, IEA (31):
- CLDN15 (claudin 15)
- POF1B (POF1B actin binding protein)
- CLDN17 (claudin 17)
- CLDN9 (claudin 9)
- CXADR (CXADR Ig-like cell adhesion molecule)
- MPDZ (multiple PDZ domain crumbs cell polarity complex component)
- CLDN11 (claudin 11)
- CLDN20 (claudin 20)
- CLDN24 (claudin 24)
- CGN (cingulin)
- CGNL1 (cingulin like 1)
- CLDN10 (claudin 10)
- AMOT (angiomotin)
- CLDN7 (claudin 7)
- CLDN25 (claudin 25)
- CLDN5 (claudin 5)
- CLDN16 (claudin 16)
- CLDN18 (claudin 18)
- TJP3 (tight junction protein 3)
- TJP2 (tight junction protein 2)
- POPDC1 (popeye domain cAMP effector 1)
- CLDN6 (claudin 6)
- AMOTL2 (angiomotin like 2)
- CLDN19 (claudin 19)
- FRMD4B (FERM domain containing 4B)
- CDH5 (cadherin 5)
- LOC482919 (claudin-22)
- IGSF5 (immunoglobulin superfamily member 5)
- CLDN1 (claudin 1)
- OCEL1 (occludin/ELL domain containing 1)
- CLDN14 (claudin 14)
